# Frontotemporal Dementia and/or Amyotrophic Lateral Sclerosis-5

Organism: Rattus norvegicus
Source: Rat Genome Database disease ontology annotations
Evidence codes: ISO sequence orthology

Genes annotated directly (1):
- Ccnf (cyclin F): ISO from OMIM; ISO from ClinVar PMID:25741868

Identifier: DOID:9005996
Synonyms: FTDALS5
Parent terms: is a Frontotemporal Dementia and/or Amyotrophic Lateral Sclerosis
